Organism: Mus musculus
Source: miEAA, MNDR precursor

microRNAs (36):
- mmu-mir-27b
- mmu-mir-130a
- mmu-mir-100
- mmu-mir-34b
- mmu-mir-23b
- mmu-mir-582
- mmu-mir-143
- mmu-mir-99a
- mmu-mir-30e
- mmu-mir-223
- mmu-mir-148a
- mmu-mir-499
- mmu-mir-17
- mmu-mir-30b
- mmu-let-7i
- mmu-mir-146b
- mmu-mir-181c
- mmu-mir-30d
- mmu-mir-328
- mmu-mir-30a
- mmu-mir-467d
- mmu-mir-215
- mmu-mir-29a
- mmu-let-7d
- mmu-mir-18a
- mmu-mir-667
- mmu-mir-23a
- mmu-mir-185
- mmu-mir-29c
- mmu-let-7g
- mmu-mir-335
- mmu-mir-139
- mmu-mir-27a
- mmu-mir-26b
- mmu-mir-376a
- mmu-mir-322

microRNA set: Myotonic dystrophy
